MAPK1
Homo sapiens, Harmonizome dataset Hub Proteins Protein-Protein Interactions

mitogen-activated protein kinase 1. This gene encodes a member of the MAP kinase family. MAP kinases, also known as extracellular signal-regulated kinases (ERKs), act as an integration point for multiple biochemical signals, and are involved in a wide variety of cellular processes such as proliferation, differentiation, transcription regulation and development. The activation of this kinase requires its phosphorylation by upstream kinases. Upon activation, this kinase translocates to the nucleus of the stimulated cells, where it phosphorylates nuclear targets. One study also suggests that this protein acts as a transcriptional repressor independent of its kinase activity. The encoded protein has been identified as a moonlighting protein based on its ability to perform mechanistically distinct functions. Two alternatively spliced transcript variants encoding the same protein, but differing in the UTRs, have been reported for this gene. [provided by RefSeq, Jan 2014] (NCBI Entrez Gene Database, 5594)

Link: http://www.ncbi.nlm.nih.gov/gene/5594
Set type: hub protein
Association: protein-hub protein associations from aggregated protein-protein interaction data
Measurement: association by data aggregation

Genes (396):
AAK1, ABI1, ADAM15, ADAM17, ADCY6, AEBP1, AGTR1, ALK, ALOX5, APBB1, AR, ARAF, ARHGEF2, ARID4B, ARRB1, ARRB2, ATF2, ATN1, ATP1A1, BCL2, BCL2L11, BCL6, BCL7C, BRAF, BTG2,
C1QBP, CAD, CALCOCO1, CALD1, CAPN2, CARD14, CASP8, CASP9, CAV1, CCNB1, CCNE1, CD19, CDC25C, CDCA5, CDK2, CDKN1A, CDKN1B, CDX2, CEBPA, CEBPB, CENPE, CEP135, CEP55, CHD4, CIC,
CIITA, CMTM3, CNKSR1, CNOT12, CNOT4, CREBBP, CROCC, CRY1, CRY2, CSNK2A1, CTSD, CTSL, CTTN, DAPK1, DAPK2, DAPK3, DAZAP1, DCC, DDIT3, DLG4, DMTN, DUSP1, DUSP10, DUSP14, DUSP16,
DUSP2, DUSP22, DUSP3, DUSP4, DUSP5, DUSP6, DUSP7, DUSP8, DUSP9, DYRK1B, E2F1, EGFR, EIF2AK2, EIF2S1, EIF4EBP1, EIF4EBP2, EIF4ENIF1, ELK1, ELK4, EP300, EPOR, ERF, ESPL1, ESR1, ESR2,
ETS1, ETS2, EWSR1, FCGR2B, FGF5, FHL1, FHL2, FHL3, FOS, FOXO1, FOXO3, FRS2, FRS3, GAB1, GAB2, GABRR1, GAPDH, GATA1, GATA2, GATA4, GATA6, GJA1, GJD2, GMFB, GORASP2,
GRAMD2B, GRB10, GRB2, GRIN1, GRIN2B, GSK3B, GTF2I, H3-3B, H3C1, HDAC4, HELZ2, HIF1A, HIVEP1, HMMR, HSF1, HSF4, HSP90AA1, ID2, IER3, IFI35, IFNAR1, IL16, IL7R, INSR, IQGAP1,
IRS1, ITGAV, ITGB6, ITPR1, JAK2, JMJD7-PLA2G4B, JUN, JUND, KCND2, KCNJ11, KHDRBS1, KLC1, KLF11, KRT8, KSR1, KSR2, L1CAM, LAMTOR3, LCK, LIFR, LIPE, LRPAP1, LYL1, MAFA, MAP2K1,
MAP2K2, MAP3K1, MAP3K10, MAP3K2, MAP3K8, MAP4K1, MAPK1, MAPK14, MAPK3, MAPK8, MAPKAPK2, MAPKAPK5, MAPT, MARCKS, MBP, MCL1, MED1, MEF2B, METAP2, MITF, MKNK1, MKNK2, MRTFA, MTPN, MYB,
MYBL2, MYC, MYCN, MYLK, MYOCD, NCF1, NCF2, NCOA1, NCOA2, NCOA3, NCOA6, NDE1, NDEL1, NEDD4, NEFH, NEFL, NEFM, NEK2, NELFA, NEUROD1, NFATC4, NGFR, NKX2-1, NOX5, NOXA1,
NR0B2, NR2C1, NR3C1, NR4A1, NR4A2, NR5A1, NTRK3, NUP153, NUP214, NUP50, NUP58, PACSIN3, PAK1, PAK2, PAPOLA, PARP1, PCLO, PDE4B, PDE4C, PDE4D, PDX1, PEA15, PEBP1, PECAM1, PGR,
PITPNM1, PLA2G10, PLA2G12A, PLA2G12B, PLA2G1B, PLA2G2A, PLA2G2C, PLA2G2D, PLA2G2E, PLA2G2F, PLA2G3, PLA2G4A, PLA2G4B, PLA2G4E, PLA2G5, PLA2G6, PLAA, PLAT, PLCB1, PLK3, PML, POLR2A, PPARA, PPARG, PPP1CA,
PPP1R9B, PPP2CA, PPP2CB, PPP2R1A, PPP2R1B, PPP2R5C, PRDX6, PRKACA, PRKACB, PRKACG, PRKCA, PRKCD, PRKCE, PRKCZ, PRKX, PRKY, PTBP2, PTK2, PTPN1, PTPN5, PTPN7, PTPRE, PTPRH, PTPRR, PTTG1,
PXN, RAF1, RARA, RAVER1, RB1, RBL1, RBL2, RCAN1, RELA, RET, RGS19, RHBDF2, ROCK1, ROCK2, RORA, RPS3, RPS6KA1, RPS6KA2, RPS6KA3, RPS6KA4, RPS6KA5, RPS6KA6, RPS6KB1, RPTOR, RUNX1,
RXRA, SCNN1G, SCRIB, SF1, SF3B1, SGK1, SH2B1, SH2D3C, SHC1, SLC2A4, SLC9A1, SMAD1, SMAD2, SMAD3, SMAD4, SMARCAD1, SMC4, SNCA, SNCG, SNORD24, SORBS3, SOS1, SP1, SP3, SPAST,
SPHK1, SPHK2, SPRY2, SQSTM1, SREBF1, SREBF2, SRRM1, STAB2, STAT1, STAT3, STAT5A, STAT5B, STMN1, SYN1, TAF6, TCF3, TFCP2, TGIF1, TH, THRB, TNFRSF1A, TNFRSF25, TNFSF11, TNIK, TNIP1,
TNKS2, TOB1, TOP2A, TP53, TPPP, TPR, TSC2, TTK, TWIST1, UBC, UBR5, UBTF, UNG, VAV1, WASF2, YBX1, YBX3, ZFP36, ZMYM2, ZMYND11, ZYX
